Torc remodeling complex (TORC)
Drosophila melanogaster, FlyBase gene groups

Identifier: FBgg0000312
Parent terms: subgroup of Iswi complexes (ISWI)

Members (3):
- CtBP (C-terminal Binding Protein)
- Iswi (Imitation SWI)
- tou (toutatis)
